# ZNF547 (zinc finger protein 547)

Organism: Homo sapiens
Source: ChEA3 tissue library, retina
Content: genes co-expressed with the factor in samples of this tissue

Co-expressed genes (300):
PKNOX1, ZNF599, NAPSA, SPIN4, ZNF112, ZNF175, ZNF565, CARD8, ZNF211, CBY1, POLR3F, MSL1, ZNF461, C19orf18, ZNF222, RADX, CTD-2583A14.11, C21orf91, ZNF20, RFPL3S, ZNF550, DPY19L3, CCDC117, TOP1, RP11-242D8.2,
ZNF182, TSLIG3B, SRSF6, H2BW2, LL22NC03-80A10.6, ZBTB33, ERVK3-1, DCAF7, RAB28P5, YWHAE, SPRY3, ZNF133, ZNF45, ZCCHC18, NPIPA7, SCAF4, RTL5, SS18L1, ZNF404, CCNI, USP27X, ZNF419, GABPA, MIEF1, PITPNB,
TTLL9, NOX1, ZNF334, ZSWIM3, CRYZL1, CASC3, HMGB3, IGLV5-52, TDRP, VN1R108P, PPP4R1L, MT-CO3, MORC2, ZNF561, ZNF816, NCOA5, ADNP, CTD-2623N2.3, ZNF285BP, NUDT11, TMOD4, ZMAT1, ZNF137P, MAMLD1, UBE2A,
IL3RA, ARMCX3, HNRNPUL2, FUS, TMSB15B, SPIN3, RNFT1, ZNF304, HNRNPH3, RP5-981L23.2, LTN1, CDC16, ATXN10, YIPF6, ZNF285, SRRD, ZNF146, ZNF711, ELAVL1, AC084219.2, ZNF583, IPO5P1, LOC102724594, TIAL1, ZNF134,
ZIK1, ZNF266, AC006449.1, AC006449.2, ZNF473, ZNF416, RSPH14, ZNF664, RAB11FIP1P1, TTI1, TEX14BP, HNRNPA3, CBX1, TGIF2, PAXBP1, CHKB, CHAMP1, AC006116.22, TRAPPC13P1, CTPS2, ZNF230, C19orf12, SLC25A14, SCML2, RP11-521C10.1,
CTD-2542C24.3, TMEM185A, HNRNPA2B1, RBBP9, MTCL2, UPF3B, RBMX, JADE3, DDX17, HPX, NCBP3, NUP62CL, ZNF627, HMGN1, PIGU, GOSR1, SHLD1, DGCR8, MMD, RNF24, ZNF614, UBP1, AMER1, MTCYBP21, RPAIN,
BNIP3P15, SYNRG, RAB14, GOLGA6L4, RTL6, RFX7, IFT20, ZNF343, ZNF180, ARMCX1, PGBD3, ZNF558, ZNF551, LUC7L3, ZNF738, DONSON, EIF4G2, MSL3, MTND6P21, BNIP3P9, ZNF763, KRT9, NKRF, CH17-258A22.4, PHF6,
OOSP1, RPL21P3, SPIN2B, RAB11A, VSIG10L, TMSB4XP3, ARMCX5, YJEFN3, RBM12, TBL1Y, RBFOX2, EIF3L, PAFAH1B1, ZNF606, UBE2G1, MARCHF5, KRT10-AS1, TMEM121B, PFKFB1, TRIP4, WSB1, SLC16A2, PLAGL2, METTL4, KIAA0753,
AC008746.5, DERL2, HMGXB4, ST13, GSPT2, OFD1, NXF4, ALKBH6, HNRNPD, PAK1, KCNE5, DNMT3B, STX16, SEPTIN3, ZNF260, RRAGB, TARDBP, ZNF23, SMARCE1, ZNF154, BCRP3, CH507-9B2.9, MIS12, EDC3, HERC2P9,
ZIC3, SON, DOCK11, POLDIP3, AP2B1, RP11-420K14.3, SEZ6L, SOS1, RBM39, DNAJA1, HSBP1, YPEL1, RP11-266L9.6, CSRNP2, UTP6, GPR173, DNAAF9, MED31, DRICH1, WASH4P, ZNF337, PDCD7, HSP90AA1, HEPACAM2, GOLGA6L9,
ZCCHC3, RABL2B, SMIM17, AC006486.9, ZNF350, RPL23AP81, OR8B10P, HERC2P2, CTA-246H3.11, KCNK10, CTD-2207O23.12, OGT, CD24, ZNF329, EWSR1, RAB2B, ZBED4, SNRPB2, ANKDD1A, SEPTIN2, NALF2, GTF2A2, CENPVL1, RP11-141O19.1, LRCH2,
ZCCHC12, ZNF616, NOVA2, RSL24D1P8, CFDP1, CCT8, CETN2, PROSER1, ZNF776, CRNKL1, MAGED4, RPL9P29, FBXO7, SLC7A3, SAMD4B, DDX5, SCML2P2, AC011043.1, AP1G1, LRRC28, ZNF384, EPX, RP13-619I2.2, UBFD1, CTC-523E23.10
